Organism: Mus musculus
Source: Gene Ontology annotations
Aspect: biological process
Evidence codes: IEA electronic annotation; ISO sequence orthology

Genes annotated directly (1):
- Hdac6 (histone deacetylase 6): involved in, IEA; ISO

Further genes annotated to more specific terms (103):
Aatf, Abcb10, Agr2, Akirin2, Akt1, Amfr, Asb11, Atf3, Atf4, Atf6, Atf6b, Atxn3, Bag3, Bfar, Bhlha15, Casp12, Cav1, Ccnd1, Cdk5rap3, Creb3, Creb3l1, Cul3, Cul5, Daxx, Ddit3,
Derl1, Derl2, Derl3, Dnajb12, Dnajb14, Dnajc10, Dnajc18, Dnajc3, Edem2, Edem3, Eif2ak2, Eif2ak3, Eif2ak4, Eif2s1, Erlec1, Ermp1, Ern1, Ern2, Ero1a, Ero1b, Herpud1, Herpud2, Hsf1, Hspa1a, Hspa5,
Hspb8, Hspd1, Ifng, Klhl15, Manf, Ncoa3, Nfe2l2, Optn, Os9, Pacrg, Parp16, Parp6, Parp8, Pdia6, Pias2, Pmp22, Ppp1r15a, Prnp, Ptpn1, Qrich1, Rara, Rhbdd1, Rnf126, Rnf7, Rnf7l,
Rpap2, Rtcb, Rxra, Sdf2l1, Selenos, Serp1, Serp2, Sirt1, Stat3, Stc2, Stub1, Tbl2, Tm7sf3, Tmbim4, Tmbim6, Tmed2, Tmtc4, Ube2w, Ubr4, Ubr5, Ufd1, Umod, Vapb, Vcp, Wfs1,
Xbp1, Yod1, Zbtb8os

GO term: cellular response to topologically incorrect protein
Any process that results in a change in state or activity of a cell (in terms of movement, secretion, enzyme production, gene expression, etc.) as a result of a protein that is not folded in its correct three-dimensional structure.
Identifier: GO:0035967
Parent terms: is a cellular response to stress; is a response to topologically incorrect protein
Child terms with annotated genes: cellular response to unfolded protein (85); cellular response to misfolded protein (21)
